Organism: Homo sapiens
Source: Enrichr library lncHUB lncRNA Co-Expression
Set type: genes whose expression correlates most with the named gene across public RNA-seq samples
Resource: https://amp.pharm.mssm.edu/lnchub/

Genes (100):
- ZFR (zinc finger RNA binding protein)
- PRKAR1A (protein kinase cAMP-dependent type I regulatory subunit alpha)
- RNFT1 (ring finger protein, transmembrane 1)
- RPS6KB1 (ribosomal protein S6 kinase B1)
- METTL2A (methyltransferase 2A, tRNA N3-cytidine)
- NUP160 (nucleoporin 160)
- CCNT1 (cyclin T1)
- APPBP2 (amyloid beta precursor protein binding protein 2)
- ZFP91-CNTF (ZFP91-CNTF readthrough (NMD candidate))
- TRAPPC8 (trafficking protein particle complex subunit 8)
- WAPL (WAPL cohesin release factor)
- TRIM37 (tripartite motif containing 37)
- GMCL2 (germ cell-less 2, spermatogenesis associated)
- TRAPPC11 (trafficking protein particle complex subunit 11)
- MTMR4 (myotubularin related protein 4)
- CDC40 (cell division cycle 40)
- PANK3 (pantothenate kinase 3)
- MED13 (mediator complex subunit 13)
- CLTC (clathrin heavy chain)
- PTRH2 (peptidyl-tRNA hydrolase 2)
- TRIP12 (thyroid hormone receptor interactor 12)
- XRN2 (5'-3' exoribonuclease 2)
- ZBTB11 (zinc finger and BTB domain containing 11)
- MFAP3 (microfibril associated protein 3)
- ERCC4 (ERCC excision repair 4, endonuclease catalytic subunit)
- MTNAP1 (mitochondrial nucleoid associated protein 1)
- GSTCD (glutathione S-transferase C-terminal domain containing)
- ZFP91 (ZFP91 zinc finger protein, atypical E3 ubiquitin ligase)
- CHM (CHM Rab escort protein)
- CCDC47 (coiled-coil domain containing 47)
- MISFA (mitochondrial sheath formation associated)
- USP32 (ubiquitin specific peptidase 32)
- AP1G1 (adaptor related protein complex 1 subunit gamma 1)
- SRBD1 (S1 RNA binding domain 1)
- PDS5A (PDS5 cohesin associated factor A)
- LTN1 (listerin E3 ubiquitin protein ligase 1)
- SPTY2D1 (SPT2 chromatin protein domain containing 1)
- RBM12 (RNA binding motif protein 12)
- RPEL1 (ribulose-5-phosphate-3-epimerase like 1)
- EIF4G2 (eukaryotic translation initiation factor 4 gamma 2)
- ALG11 (ALG11 alpha-1,2-mannosyltransferase)
- CHUK (component of inhibitor of nuclear factor kappa B kinase complex)
- HEATR6 (HEAT repeat containing 6)
- MSH3 (mutS homolog 3)
- IPO11 (importin 11)
- ASXL2 (ASXL transcriptional regulator 2)
- EAF1 (ELL associated factor 1)
- SPOPL (speckle type BTB/POZ protein like)
- GNA13 (G protein subunit alpha 13)
- SLC30A5 (solute carrier family 30 member 5)
- CREB1 (cAMP responsive element binding protein 1)
- SCYL2 (SCY1 like pseudokinase 2)
- SMG8 (SMG8 nonsense mediated mRNA decay factor)
- PPP1R2B (PPP1R2 family member B)
- RBM27 (RNA binding motif protein 27)
- ADAT1 (adenosine deaminase tRNA specific 1)
- CFAP97 (cilia and flagella associated protein 97)
- CAPRIN1 (cell cycle associated protein 1)
- TUBD1 (tubulin delta 1)
- CDC73 (cell division cycle 73)
- DHX40 (DEAH-box helicase 40)
- DHX9 (DExH-box helicase 9)
- PPM1D (protein phosphatase, Mg2+/Mn2+ dependent 1D)
- ZNF28 (zinc finger protein 28)
- TOM1L1 (target of myb1 like 1 membrane trafficking protein)
- PSMD12 (proteasome 26S subunit, non-ATPase 12)
- TSNAX-DISC1 (TSNAX-DISC1 readthrough (NMD candidate))
- TAF1L (TATA-box binding protein associated factor 1 like)
- FPGT (fucose-1-phosphate guanylyltransferase)
- STAM2 (signal transducing adaptor molecule 2)
- AGGF1 (angiogenic factor with G-patch and FHA domains 1)
- HELZ (helicase with zinc finger)
- TEX2 (testis expressed 2)
- MBTPS2 (membrane bound transcription factor peptidase, site 2)
- COIL (coilin)
- RAB3GAP2 (RAB3 GTPase activating non-catalytic protein subunit 2)
- USP38 (ubiquitin specific peptidase 38)
- CANX (calnexin)
- IREB2 (iron responsive element binding protein 2)
- NOL11 (nucleolar protein 11)
- BPTF (bromodomain PHD finger transcription factor)
- SDE2 (spliceosome associated SDE2)
- IARS2 (isoleucyl-tRNA synthetase 2, mitochondrial)
- CSNK2A3 (casein kinase 2 alpha 3)
- ATF6 (activating transcription factor 6)
- SKIC3 (SKI3 subunit of superkiller complex)
- B3GALT9 (beta-1,3-galactosyltransferase 9)
- NF1 (neurofibromin 1)
- NBN (nibrin)
- DCAF7 (DDB1 and CUL4 associated factor 7)
- PIGN (phosphatidylinositol glycan anchor biosynthesis class N)
- UEVLD (UEV and lactate/malate dehyrogenase domains)
- SLC71A1 (solute carrier family 71 member 1)
- SPTLC1 (serine palmitoyltransferase long chain base subunit 1)
- VEZF1 (vascular endothelial zinc finger 1)
- INTS2 (integrator complex subunit 2)
- BLTP3B (bridge-like lipid transfer protein family member 3B)
- SMARCAD1 (SNF2 related chromatin remodeling ATPase with DExD box 1)
- BLTP3A (bridge-like lipid transfer protein family member 3A)
- RNF111 (ring finger protein 111)

Set: TBC1D3P1-DHX40P1
